Therapeutic Target Database, successful target

Drugs by highest clinical status
Approved: Allopurinol (inhibitor); Fosdenopterin (cofactor); Febuxostat (inhibitor)
Phase 3: Curcumin (inhibitor)
Phase 2/3: Oxypurinol (inhibitor)
Phase 2: Topiroxostat (inhibitor); TMX-049; BAICALEIN (inhibitor)
Phase 1: LC-350189 (inhibitor)
Patented: Azaindole derivative 5 (inhibitor); Fused heterocyclic compound 3 (inhibitor); Azaindole derivative 7 (inhibitor); Fused heterocyclic compound 4 (inhibitor); Fused heterocyclic compound 11 (inhibitor); PMID27841045-Compound-130 (inhibitor); Azole benzene derivative 2 (inhibitor); PMID27841045-Compound-137 (inhibitor); Fused heterocyclic compound 9 (inhibitor); PMID27841045-Compound-144 (inhibitor); PMID27841045-Compound-133 (inhibitor); Fused heterocyclic compound 2 (inhibitor); PMID27841045-Compound-132 (inhibitor); Azaindole derivative 3 (inhibitor); Fused heterocyclic compound 5 (inhibitor); PMID27841045-Compound-145 (inhibitor); PMID27841045-Compound-134 (inhibitor); Fused heterocyclic compound 7 (inhibitor); PMID27841045-Compound-131 (inhibitor); PMID27841045-Compound-156 (inhibitor); Azole benzene derivative 3 (inhibitor); Azaindole derivative 6 (inhibitor); PMID27841045-Compound-157 (inhibitor); Fused heterocyclic compound 8 (inhibitor); Fused heterocyclic compound 6 (inhibitor); PMID27841045-Compound-136 (inhibitor); Azaindole derivative 4 (inhibitor); Fused heterocyclic compound 10 (inhibitor); PMID27841045-Compound-129 (inhibitor); PMID27841045-Compound-155 (inhibitor); Fused heterocyclic compound 1 (inhibitor); Azole benzene derivative 1 (inhibitor); Azole benzene derivative 4 (inhibitor); PMID27841045-Compound-135 (inhibitor); PMID27841045-Compound-143 (inhibitor)
Discontinued in Phase 2: BOF-4272 (inhibitor); Y-700 (inhibitor)
Investigative: SCUTELLAREIN (inhibitor); Dioxothiomolybdenum(VI) ion (inhibitor); NC-2500 (inhibitor); ROBINETIN (inhibitor); FUKUGETIN (inhibitor); 3,5-bis(2-methylpyridin-4-yl)-1H-1,2,4-triazole (inhibitor); 2-chloro-6(methylamino)purine (inhibitor); PERSICARIN (inhibitor); 1-(3-Cyano-phenyl)-1H-pyrazole-4-carboxylic acid (inhibitor); 3,4'-(1H-1,2,4-triazole-3,5-diyl)dipyridine (inhibitor); 3-O-METHYLQUERCETIN (inhibitor); DIHYDROKAEMPFEROL (inhibitor); Aom-0763 (inhibitor); 3,5-di(pyridin-4-yl)-1H-1,2,4-triazole (inhibitor); Wogonin (inhibitor); CHRYSOERIOL (inhibitor); LIQUIRTIGENIN (inhibitor); ACACETIN (inhibitor); 1,2,3,4,6-penta-O-galloyl-beta-D-glucose (inhibitor); AMENTOFLAVONE (inhibitor); Flavin-Adenine Dinucleotide (inhibitor)

Function: Catalyzes the oxidation of hypoxanthine to xanthine. Catalyzes the oxidation of xanthine to uric acid. Contributes to the generation of reactive oxygen species. Has also low oxidase activity towards aldehydes (in vitro). Key enzyme in purine degradation.
Class: CH/CH(2) oxidoreductase
Synonyms: Xanthine oxidase; Xanthine dehydrogenase; XDHA
Gene: XDH
Target: Xanthine dehydrogenase/oxidase (XDH)
